Organism: Homo sapiens
Source: Enrichr library GO Biological Process 2026
Set type: genes annotated to a Gene Ontology biological process
Resource: http://www.geneontology.org/

Genes (9):
REV3L, POLD1, POLL, POLK, TYMS, POLD3, POLD2, TERT, REV1

Set: Nucleic Acid Biosynthetic Process (GO:0141187)
